# GO0009411 response to uv

Organism: Homo sapiens
Source: miEAA, miRWalk GO mature

microRNAs (105):
- hsa-let-7a-5p
- hsa-let-7b-5p
- hsa-let-7e-5p
- hsa-let-7f-5p
- hsa-miR-1-3p
- hsa-miR-100-5p
- hsa-miR-101-3p
- hsa-miR-106a-5p
- hsa-miR-106b-5p
- hsa-miR-107
- hsa-miR-10a-5p
- hsa-miR-10b-5p
- hsa-miR-122-5p
- hsa-miR-1226-3p
- hsa-miR-1229-3p
- hsa-miR-124-3p
- hsa-miR-125a-5p
- hsa-miR-125b-5p
- hsa-miR-1260b
- hsa-miR-128-3p
- hsa-miR-132-3p
- hsa-miR-133a-3p
- hsa-miR-138-5p
- hsa-miR-140-3p
- hsa-miR-145-5p
- hsa-miR-146a-5p
- hsa-miR-146b-5p
- hsa-miR-149-5p
- hsa-miR-155-5p
- hsa-miR-15b-5p
- hsa-miR-16-5p
- hsa-miR-17-5p
- hsa-miR-182-5p
- hsa-miR-186-5p
- hsa-miR-18a-3p
- hsa-miR-192-5p
- hsa-miR-193b-3p
- hsa-miR-196a-5p
- hsa-miR-196b-5p
- hsa-miR-208a-3p
- hsa-miR-208b-3p
- hsa-miR-20a-5p
- hsa-miR-20b-5p
- hsa-miR-21-5p
- hsa-miR-210-3p
- hsa-miR-214-3p
- hsa-miR-215-5p
- hsa-miR-221-3p
- hsa-miR-23b-3p
- hsa-miR-24-3p
- hsa-miR-26a-5p
- hsa-miR-26b-5p
- hsa-miR-28-5p
- hsa-miR-298
- hsa-miR-299-5p
- hsa-miR-302a-3p
- hsa-miR-30a-5p
- hsa-miR-30c-5p
- hsa-miR-30d-5p
- hsa-miR-324-3p
- hsa-miR-324-5p
- hsa-miR-331-3p
- hsa-miR-335-5p
- hsa-miR-339-5p
- hsa-miR-33a-5p
- hsa-miR-345-5p
- hsa-miR-34a-5p
- hsa-miR-363-3p
- hsa-miR-372-3p
- hsa-miR-373-3p
- hsa-miR-375-3p
- hsa-miR-378a-3p
- hsa-miR-421
- hsa-miR-423-3p
- hsa-miR-484
- hsa-miR-503-5p
- hsa-miR-505-5p
- hsa-miR-515-3p
- hsa-miR-519a-3p
- hsa-miR-519b-3p
- hsa-miR-519c-3p
- hsa-miR-519d-3p
- hsa-miR-519e-3p
- hsa-miR-520a-3p
- hsa-miR-520b-3p
- hsa-miR-520h
- hsa-miR-521
- hsa-miR-548b-3p
- hsa-miR-572
- hsa-miR-615-3p
- hsa-miR-639
- hsa-miR-654-3p
- hsa-miR-657
- hsa-miR-7-5p
- hsa-miR-744-5p
- hsa-miR-877-3p
- hsa-miR-877-5p
- hsa-miR-92a-3p
- hsa-miR-92b-3p
- hsa-miR-93-3p
- hsa-miR-93-5p
- hsa-miR-940
- hsa-miR-942-5p
- hsa-miR-96-5p
- hsa-miR-98-5p
